dysgenesis
Homo sapiens, Harmonizome dataset GeneRIF Biological Term Annotations

Set type: biological term
Association: gene-biological term associations from literature-supported statements describing functions of genes
Measurement: association by literature curation

Genes (53):
- ADGRG1 (adhesion G protein-coupled receptor G1)
- AK2 (adenylate kinase 2)
- AKR1C1 (aldo-keto reductase family 1 member C1)
- AKR1C4 (aldo-keto reductase family 1 member C4)
- AKR1D1 (aldo-keto reductase family 1 member D1)
- ALX3 (ALX homeobox 3)
- ALX4 (ALX homeobox 4)
- COL4A1 (collagen type IV alpha 1 chain)
- CRPPA (CDP-L-ribitol pyrophosphorylase A)
- CTNNB1 (catenin beta 1)
- CYP1B1 (cytochrome P450 family 1 subfamily B member 1)
- DCN (decorin)
- DHH (desert hedgehog signaling molecule)
- EFEMP2 (EGF-like fibulin extracellular matrix protein 2)
- EPYC (epiphycan)
- FGF9 (fibroblast growth factor 9)
- FGFR3 (fibroblast growth factor receptor 3)
- FOXC1 (forkhead box C1)
- FOXE1 (forkhead box E1)
- FOXE3 (forkhead box E3)
- HARS2 (histidyl-tRNA synthetase 2, mitochondrial)
- HOXA1 (homeobox A1)
- INSL3 (insulin like 3)
- ISG15 (ISG15 ubiquitin like modifier)
- KERA (keratocan)
- LUM (lumican)
- MAF (MAF bZIP transcription factor)
- MAP3K1 (mitogen-activated protein kinase kinase kinase 1)
- MAP7 (microtubule associated protein 7)
- NDP (norrin cystine knot growth factor NDP)
- NKX2-1 (NK2 homeobox 1)
- NKX2-5 (NK2 homeobox 5)
- NR5A1 (nuclear receptor subfamily 5 group A member 1)
- PAX6 (paired box 6)
- PAX8 (paired box 8)
- PITX2 (paired like homeodomain 2)
- PSMC3IP (PSMC3 interacting protein)
- REN (renin)
- RXYLT1 (ribitol xylosyltransferase 1)
- SHBG (sex hormone binding globulin)
- SHH (sonic hedgehog signaling molecule)
- SNAP29 (synaptosome associated protein 29)
- SOX9 (SRY-box transcription factor 9)
- SPAST (spastin)
- SRY (sex determining region Y)
- TEAD1 (TEA domain transcription factor 1)
- TGFBI (transforming growth factor beta induced)
- TGFBR3 (transforming growth factor beta receptor 3)
- TGIF1 (TGFB induced factor homeobox 1)
- TSHR (thyroid stimulating hormone receptor)
- TUBA1A (tubulin alpha 1a)
- WWTR1 (WW domain containing transcription regulator 1)
- ZFPM2 (zinc finger protein, FOG family member 2)
